# N-(4-hydroxyphenyl)-retinamide (4HPR)

Organism: Homo sapiens
Source: miEAA, SM2miR mature

microRNAs (1):
hsa-miR-9-5p
